Transcription factor: ZFP69B (ZFP69 zinc finger protein B)
Species: Homo sapiens
Database: ChEA3 tissue library, osteoblast
Content: genes co-expressed with the factor in samples of this tissue

Co-expressed genes (298):
SEC24D, PCSK7, C5orf24, AMMECR1L, SGPL1, SPARC, PGM3, TAGLN, SCYL2, PAWR, ACTR2, ZNF146, MICAL2, TES, FKBP14, SLC1A4, ACTN1, MSRB3, EDIL3, MTMR9, NPTN, ENTPD5, MTMR2, FERMT2, TPM1,
DSP, SLC37A3, PDLIM5, TMEM117, PAK2, SSR1, AADAT, RC3H2, PHLDB2, PPP1R12A, COG5, MAP4K5, PPP1R15B, KIF5B, TDG, ROR1, SH3GLB1, POSTN, AMMECR1, PXDN, TRAF5, SACS, ARPC5, UTP14C, KIF1B,
SLAIN2, PRKACB, IREB2, ZNF561, PRKAB2, ITGAV, NARS1, GARS1, PLS3, FHIP2A, ZNF827, KMT5B, SYNC, ARCN1, STK39, WDR41, FAR1, ASNS, ZNF30, TMEM181, SEC24B, ATL1, DACT1, MED14, SHOC2,
ACTA2, ZNF569, ZFP69, VCAN, TET3, MFAP3, WDFY1, AFAP1, SSH1, PARVA, VCPKMT, PAFAH1B1, DOP1B, C17orf107, FOXJ2, BICD1, SMC5, ACTR3, UBP1, COL5A2, NREP, ENAH, BGN, TASOR2, VCL,
GALNT10, BICD2, ZNF597, RNF41, RIOX2, SLC38A1, CHSY3, ARHGAP42, C11orf24, ANKRD52, PTP4A1, NACC2, WWP1, SS18L1, OXSR1, OCRL, FLNA, RAB6A, PLEKHG2, NFYA, CPEB2, PALLD, KPNA3, NDEL1, CALD1,
NEMF, ZNF260, ATP7B, POLR3B, COL5A1, WNK3, EOGT, XXYLT1, TMEM267, CYP2R1, HIPK1, UBE3C, MBLAC2, MTDH, KCTD15, TOR1B, ALKBH8, RAP2C, ZMPSTE24, SLC7A6, CDC73, EPRS1, SMIM13, FOXC2, SORT1,
JRKL, UBA5, PRPS1P2, ROCK1, MYL9, GPR107, STK38L, IPPK, CBL, NAV1, C8orf48, ZMYND11, USP47, DPY19L3, TLN1, KLHL20, ZNF532, ZNF449, PHTF2, RAB23, CNN3, SEC63, CCDC186, VKORC1L1, KLF6,
PJA1, ARHGEF2, SEPTIN5, RNF216, ELMOD2, PLAC8L1, DUSP8, KRAS, TARS1, CSRNP2, NAP1L3, YWHAG, SEC24A, E2F3, TNFAIP1, RNF6, CILK1, LUZP1, CTNND1, YME1L1, RSPRY1, BBS7, YWHAH, MOB1B, ZNF134,
CAP1, CCNT2, GNAQ, SEPTIN11, WSB2, STX12, ZNF155, ZBED4, SMC6, DAGLA, ADAMTS2, SBDS, ENDOD1, MCU, ARFGAP3, TFCP2, ENTPD4, MAPK1, DAAM1, ZNF287, RBAK, KMT5A, CEBPG, ZNF41, CALU,
SUPT20H, OTUD4, LEPROTL1, RP11-589M4.4, BMP1, DNAJC10, FYTTD1, PDPK1, AFF4, DICER1, RAP1GDS1, RNF19A, CCDC6, IFFO2, RRBP1, USP46, PLEKHA8, BLTP3A, SEC23A, KDELR2, SRSF9P1, MAPK6, CCN2, AP4E1, TMX3,
EXTL2, CCDC126, DLC1, CAMSAP1, ZNF454, ATAD1, STK38, TSLIG3A, LYSMD3, TRAM1L1, CDK8, TFG, TPM4, KLHDC10, ALDH1L2, ZNF275, CCDC47, USP38, PYGB, PVR, PYCR1, HOMER1, RNF14, AL022067.1, GOLT1B,
ZBTB18, HSPA13, WDR47, MARS1, SCFD1, DESI2, LSM11, ADM2, ZFHX2, BACE1, RP11-835E18.4, BCL9, XBP1, KLHL28, ZC3H7A, DDAH1, MMGT1, ZNF45, RHOJ, YAP1, LRP12, SLC7A1, AKT3
